# PMC10243915-uxad037 Suppl Supplementary Table S1B-Table s3b.pdf-300-ZNF668 ZNF668

Organism: Homo sapiens
Source: Enrichr library Rummagene transcription factors
Set type: gene sets mined from supplementary tables of open-access papers
Resource: https://rummagene.com/

Genes (29):
- ENOX2 (ecto-NOX disulfide-thiol exchanger 2)
- FAM47E (family with sequence similarity 47 member E)
- SOWAHA (sosondowah ankyrin repeat domain family member A)
- CCR3 (C-C motif chemokine receptor 3)
- NEMP1 (nuclear envelope integral membrane protein 1)
- STX1B (syntaxin 1B)
- HBE1 (hemoglobin subunit epsilon 1)
- CAB39 (calcium binding protein 39)
- LRRC3 (leucine rich repeat containing 3)
- ASTN1 (astrotactin 1)
- NRDC (nardilysin convertase)
- SHISA2 (shisa family member 2)
- CHRNA1 (cholinergic receptor nicotinic alpha 1 subunit)
- MPND (MPN domain containing)
- ADGRL4 (adhesion G protein-coupled receptor L4)
- MYO1E (myosin IE)
- NPTXR (neuronal pentraxin receptor)
- IL10 (interleukin 10)
- CABS1 (calcium binding protein, spermatid associated 1)
- OR10D3 (olfactory receptor family 10 subfamily D member 3)
- SLC15A4 (solute carrier family 15 member 4)
- OR2L13 (olfactory receptor family 2 subfamily L member 13)
- CTNNA2 (catenin alpha 2)
- CILP (cartilage intermediate layer protein)
- DLK1 (delta like non-canonical Notch ligand 1)
- MAPDA (N6-Methyl-AMP deaminase)
- DCDC2 (doublecortin domain containing 2)
- FAM47E-STBD1 (FAM47E-STBD1 readthrough)
- USP35 (ubiquitin specific peptidase 35)

Study: PMC10243915
